Sub-retinal pigment epithelium haemorrhage
Homo sapiens, Human Phenotype Ontology gene annotations

An accumulation of blood located between the retinal pigment epithelium (RPE) and Bruch membrane.

Identifier: HP:0025244
Synonyms: Sub-RPE hemorrhage; Subretinal pigment epithelium haemorrhage; Subretinal pigment epithelium hemorrhage
Parent terms: is a Retinal hemorrhage

Genes with this phenotype in their diseases (3):
- ATP6V0A2 (ATPase H+ transporting V0 subunit a2): Autosomal recessive cutis laxa type 2, classic type (ORPHA:357074, frequent)
- ATP6V1A (ATPase H+ transporting V1 subunit A): Autosomal recessive cutis laxa type 2, classic type (ORPHA:357074, frequent)
- ATP6V1E1 (ATPase H+ transporting V1 subunit E1): Autosomal recessive cutis laxa type 2, classic type (ORPHA:357074, frequent)
